combined oxidative phosphorylation deficiency 34
Rattus norvegicus, Alliance of Genome Resources disease annotations

A combined oxidative phosphorylation deficiency typically characterized by congenital sensorineural deafness, increased serum lactate, and hepatic and renal dysfunction that has material basis in homozygous or compound heterozygous mutation in the MRPS7 gene on chromosome 17q25.1.

Identifier: DOID:0111497
Synonyms: COXPD34; MRPS7-related condition; syndromic sensorineural deafness due to combined oxidative phosphorylation defect; syndromic sensorineural deafness due to COXPD; syndromic sensorineural hearing loss due to COXPD
Parent terms: is a autosomal recessive disease; is a combined oxidative phosphorylation deficiency
Evidence codes: IEA electronic annotation

Associated genes (1):
- Mrps7 (mitochondrial ribosomal protein S7): implicated via orthology, IEA based on MRPS7 (Hsa)
